# Charcot-Marie-Tooth disease type 2EE

Organism: Drosophila melanogaster
Source: Alliance of Genome Resources disease annotations
Evidence codes: IEA electronic annotation

A Charcot-Marie-Tooth disease type 2 characterized by slowly progressive axonal neuropathy primarily affecting the lower limbs with onset in the first or second decades of life that has material basis in homozygous or compound heterozygous mutation in the MPV17 gene on chromosome 2p23.3.

Associated genes (1):
- Mpv17 (Mitochondrial inner membrane protein MPV17): implicated, CEA (P{TRiP.HMC04110}unspecified) PMID:36587049; CEA (P{GD3155}unspecified) PMID:36587049 | implicated via orthology, IEA based on MPV17 (Hsa)

Identifier: DOID:0111559
Synonyms: Charcot-Marie-Tooth disease, axonal, type 2EE; Charcot-Marie-Tooth neuropathy, type 2EE; CMT2EE
Parent terms: is a Charcot-Marie-Tooth disease type 2; is a autosomal recessive disease
